WAY-344962
Homo sapiens, Probes & Drugs

Targets (11):
- KMT2A (lysine methyltransferase 2A): biochemical pActivity 4.6
- MEN1 (menin 1): biochemical pActivity 4.6
- HCRTR1 (hypocretin receptor 1): cellular pActivity 5.64
- LMNA (lamin A/C): biochemical pActivity 4.7
- RORC (RAR related orphan receptor C): biochemical pActivity 4.65
- MAPT (microtubule associated protein tau): biochemical pActivity 4.9
- HTT (huntingtin): biochemical pActivity 4.45
- AMPC: biochemical pActivity 4.05
- KDM4E (lysine demethylase 4E): biochemical pActivity 4.45
- HPGD (15-hydroxyprostaglandin dehydrogenase): biochemical pActivity 4.4
- PTPN11 (protein tyrosine phosphatase non-receptor type 11): biochemical pActivity 4.7
